Organism: Rattus norvegicus
Source: SMPDB, Enrichment Map gene sets
Note: members projected from human orthologs

Genes (39):
Abcc8, Abcc9, Adrb1, Atp1a1, Atp1a2, Atp1a3, Atp1a4, Atp1b1, Atp1b2, Atp1b3, Atp2a2, Cacna1c, Cacna1g, Cacna1h, Cacna2d2, Cacnb1, Chrm2, Dlg1, Fxyd2, Hcn4, Kcna5, Kcnd3, Kcne1, Kcne2, Kcnh2,
Kcnj11, Kcnj2, Kcnj3, Kcnj4, Kcnj5, Kcnj8, Kcnk1, Kcnq1, Prkaca, Scn5a, Slc8a1, Snta1, Sntb1, Tpm2

Pathway: Arbutamine Action Pathway
Identifier: SMP0000664
